Phenotype: increased lariat intron level
Species: Schizosaccharomyces pombe
Database: PomBase single-locus phenotype annotations
Description: A cell phenotype observed in the vegetative growth phase of the life cycle in which excised introns in lariat form (i.e. not linearized) are present at greater levels than normal.
Identifier: FYPO:0001979
Synonyms: increased lariat intron level during vegetative growth; increased level of lariat introns
Parent terms: is a increased RNA level during vegetative growth

Genes whose perturbation gives this phenotype (1):
- dbr1 (RNA lariat debranching enzyme Dbr1): dbr1delta (deletion, gel electrophoresis) PMID:40185772; dbr1delta (deletion, gel electrophoresis) PMID:23754748; dbr1delta (deletion, transcript expression level) PMID:9001235; 1 more
